Organism: Homo sapiens
Source: Human Phenotype Ontology gene annotations

Genes with this phenotype in their diseases (1):
- CD96 (CD96 molecule): C syndrome (OMIM:211750)

Phenotype: Thick anterior alveolar ridges
Identifier: HP:0009100
Synonyms: Thick anterior alveolar process of jaw
Parent terms: is a Alveolar ridge overgrowth
